microRNA set: Osteoblast
Species: Homo sapiens
Database: miEAA, Published cell specific mature

microRNAs (1):
hsa-miR-3616-5p
